# glial cell projection

Organism: Rattus norvegicus
Source: Gene Ontology annotations
Aspect: cellular component
Evidence codes: IBA biological aspect of ancestor; IDA direct assay; IEA electronic annotation; ISO sequence orthology; ISS sequence or structural similarity

A prolongation or process extending from a glial cell.

Genes annotated directly (8):
- Abca7 (ATP binding cassette subfamily A member 7): located in, ISS; ISO
- Cnga3 (cyclic nucleotide gated channel subunit alpha 3): located in, IDA PMID:18434027
- Cntf (ciliary neurotrophic factor): is active in, IBA | located in, IDA PMID:14725620
- Fmr1 (fragile X messenger ribonucleoprotein 1): located in, IDA PMID:14613971
- Itgb1 (integrin subunit beta 1): located in, IDA (part of microglial cell; part of cerebral cortex; part of microglial cell; part of hippocampal formation) PMID:20091784
- Sirt2 (sirtuin 2): located in, IDA PMID:17344398
- Slc1a1 (solute carrier family 1 member 1): located in, IDA (part of astrocyte) PMID:9542890
- Slc4a8 (solute carrier family 4 member 8): located in, IDA (part of cerebral cortex; part of hippocampal formation; part of hippocampus pyramidal layer; part of Ammon's horn; part of dentate gyrus granule cell layer) PMID:22102085

Genes annotated directly: located in, ISO (5):
- Comt (catechol-O-methyltransferase)
- Glul (glutamate-ammonia ligase)
- Lgals3 (galectin 3)
- Mapt (microtubule-associated protein tau)
- Tmem50a (transmembrane protein 50A)

Genes annotated directly: located in, IEA; ISO (4):
- Crb1 (crumbs cell polarity complex component 1)
- Fyn (FYN proto-oncogene, Src family tyrosine kinase)
- Gfap (glial fibrillary acidic protein)
- Scn7a (sodium voltage-gated channel alpha subunit 7)

Further genes annotated to more specific terms (28):
- Adcy10 (adenylate cyclase 10)
- Adgrg1 (adhesion G protein-coupled receptor G1)
- Akr1b1 (aldo-keto reductase family 1 member B1)
- App (amyloid beta precursor protein)
- Aqp4 (aquaporin 4)
- Atp1b2 (ATPase Na+/K+ transporting subunit beta 2)
- Clcn2 (chloride voltage-gated channel 2)
- Dmd (dystrophin)
- Eif2s1 (eukaryotic translation initiation factor 2 subunit alpha)
- Ezr (ezrin)
- Gjb2 (gap junction protein, beta 2)
- Grm2 (glutamate metabotropic receptor 2)
- Grm3 (glutamate metabotropic receptor 3)
- Grm5 (glutamate metabotropic receptor 5)
- Hepacam (hepatic and glial cell adhesion molecule)
- Kcnj10 (potassium inwardly-rectifying channel, subfamily J, member 10)
- Kcnk2 (potassium two pore domain channel subfamily K member 2)
- Mlc1 (modulator of VRAC current 1)
- Mt3 (metallothionein 3)
- Nfasc (neurofascin)
- Pink1 (PTEN induced kinase 1)
- Slc12a2 (solute carrier family 12 member 2)
- Slc17a8 (solute carrier family 17 member 8)
- Slc1a2 (solute carrier family 1 member 2)
- Slc2a13 (solute carrier family 2 member 13)
- Slc7a11 (solute carrier family 7 member 11)
- Syt4 (synaptotagmin 4)
- Tslp (thymic stromal lymphopoietin)

Identifier: GO:0097386
Parent terms: is a plasma membrane bounded cell projection
Child terms with annotated genes: astrocyte projection (27); Schwann cell microvillus (3); terminal loop (1)
